Gene group: Cep290 complex (CEP290C)
Species: Drosophila melanogaster
Database: FlyBase gene groups
Identifier: FBgg0000609
Parent terms: subgroup of Transition zone components (TZ)

Members (2):
- Cep290 (Centrosomal protein 290kDa)
- CG4975 (uncharacterized protein)
